Factor: ZNF593 (zinc finger protein 593)
Species: Homo sapiens
Database: ChIP-Atlas target genes
Method: ChIP-seq peaks within 1 kb of the transcription start site, averaged over public experiments; at most 1,000 genes are listed

Genes ranked by mean peak score (104):
WDR74, TAF4, ZBTB4, POLR2A, POR, FSCN1, FAM53C, CDC25C, DNAJC25-GNG10, DNAJC25, EIF4A3, RELT, C12orf57, MICALL2, POLDIP3, SERPINE2, JPT1, ZCWPW1, MEPCE, SLC7A5, MKNK2, CSRNP2, SYNM, RPL3, FASN,
PFKFB3, EPHX1, FKBP9, SRSF6, TOB2, KDM4A, HNRNPAB, SDC4, CNNM4, SLC38A2, DYNLL2, ASH1L, CYTH3, PSMG3, LFNG, SPINDOC, ACTB, SNAI1, RAB22A, UBC, TOB1, TIMP3, SIRT4, NAGK, YWHAH,
TTPAL, TUBB4B, MYLIP, CEBPB, NOTCH1, DNAJB1, PUS7, FTL, ANO10, ABHD5, ZNF598, UBE2S, TUBB3, SPECC1L, INTS15, IMPDH2, KCNG1, FUS, RELL2, HDAC3, CCDC137, ATP5F1E, TMSB10, NXF1, VAMP1,
IMPDH1, ATP1B1, POLR2C, NARF, SMOX, NAXE, PTPRA, GLG1, UAP1, DGAT1, SPPL2A, H4C15, H4C14, BAIAP2, ZBED4, POLG, IDH2, NELFB, EDF1, COP1, COQ8A, GAA, MAN2A1, CALM1, KIAA0513,
MTMR10, UBE2J1, CLTA, RIC1
